Organism: Homo sapiens
Source: Harmonizome dataset DisGeNET Gene-Disease Associations
Set type: disease
Association: gene-disease associations curated from genetic association studies
Measurement: genetic association by data aggregation from genome-wide association and other genetic association studies

Genes (25):
AGER, BRINP3, CD14, FBLIM1, GOLGB1, GOPC, IFNG, IL10, IL1RN, IL4, IL6, KLHDC2, LOC101060233, MMP13, MMP8, MMP9, MOK, OPN1MW, OPN1MW2, PI3, RASA1, RGS6, TLR4, TNF, VDR

Gene set: Generalized Chronic Periodontitis
Link: https://www.disgenet.org/browser/0/1/0/C1719498
